Organism: Mus musculus
Source: Alliance of Genome Resources disease annotations
Evidence codes: IEA electronic annotation; TAS traceable author statement

Associated genes (1):
- Rab18 (RAB18, member RAS oncogene family): implicated, TAS (Rab18<m1Hongc>) PMID:25779931; TAS (Rab18<Gt(EUCE0233a03)Hmgu>) PMID:24764192 | implicated via orthology, IEA based on RAB18 (Hsa)

Disease: Warburg micro syndrome 3
A Warburg micro syndrome that has material basis in autosomal recessive inheritance of homozygous or compound heterozygous mutation in the RAB18 gene on chromosome 10p12.
Identifier: DOID:0110718
Synonyms: MICRO SYNDROME 3; WARBM3
Parent terms: is a Warburg micro syndrome
